# stereocilia ankle link (GO:0002141)

Organism: Homo sapiens
Source: miEAA, GO Annotations indirect mature

microRNAs (4):
hsa-miR-124-3p, hsa-miR-335-5p, hsa-miR-296-3p, hsa-miR-10a-5p
